Organism: Homo sapiens
Source: Enrichr library CellMarker Augmented 2021
Set type: marker genes of a cell type
Resource: http://biocc.hrbmu.edu.cn/CellMarker/

Genes (102):
ID4 CSRNP3 ASTN1 PCDHAC2 CRMP1 GPC4 TUBB2B WNK2 NDRG4 PCDHB15 NKAIN4 ADGRL2 TRIL PROM1 PPP1R9A NAV2 NYNRIN CRISPLD1 PTPN21 PBX1 FRZB AIF1L DAB2IP RBP1 KIF1A
SMARCA1 SALL1 TJP1 SEMA6A NKAIN1 MID1 PTN PCDH19 TRIM2 PTPRD ADGRL3 CPE CXADR FNBP1L FBN3 FRAS1 EFS DNALI1 VANGL2 NLGN4X PTPRZ1 AGAP1 SHROOM2 MAPK4 TMEM200C
ENAH MYCN HCN4 CACHD1 CNN3 ANK2 IGFBP5 TMEM178A MAGI1 PLP1 TSPAN11 ZNF462 ZNF423 STOX2 DPYSL3 MEGF10 FIGN DCLK1 FGFR3 SALL3 TOX3 FBXL7 SEMA5B RND2 FARP1
PODXL MPDZ EPHA7 GJA1 GAP43 GAL3ST3 EFNB3 LINGO1 RBFOX2 ADCYAP1R1 CNTFR MAP1B MAP6 CRABP1 MAGEL2 MARK1 LIFR OBSL1 LRP4 SOX21 MSI1 EPB41L1 IL17RD NES SOX2
GPRC5B UNC5D

Gene list: Neural Stem cell:Inferior Colliculus
